# negative regulation of pentose-phosphate shunt

Organism: Rattus norvegicus
Source: Gene Ontology annotations
Aspect: biological process
Evidence codes: ISO sequence orthology

Any process that stops, prevents or reduces the frequency, rate or extent of pentose-phosphate shunt.

Genes annotated directly (2):
- Aldob (aldolase, fructose-bisphosphate B): involved in, ISO
- Tp53 (tumor protein p53): involved in, ISO

Identifier: GO:1905856
Parent terms: is a regulation of pentose-phosphate shunt; is a negative regulation of purine nucleotide metabolic process
Regulates: negatively regulates pentose-phosphate shunt
